cellular response to X-ray
Homo sapiens, miEAA, miRPathDB GO Biological process mature

microRNAs (6):
hsa-miR-29b-3p, hsa-miR-92a-3p, hsa-miR-543, hsa-miR-26a-5p, hsa-let-7c-3p, hsa-miR-5681b
